Organism: Homo sapiens
Source: miEAA, TransmiR Transcription factors precursor

microRNAs (2):
hsa-mir-21, hsa-mir-15b

microRNA set: REL
